Organism: Homo sapiens
Source: Enrichr library Elsevier Pathway Collection
Set type: genes taking part in a curated pathway
Resource: http://www.transgene.ru/disease-pathways/

Genes (200):
ACAT1 ACAT2 ADM AGER AGT AGTR1 ALB ALOX12 ALOX5 ANGPT2 AOC3 APLN APOA1 APOA4 APOA5 APOB APOE ARG2 ATF3 BCL6 BMP7 BTC CAV1 CCL1 CCL11
CCL15 CCL2 CCL23 CCL3 CCL4 CCL5 CCL7 CCL8 CCN2 CCR2 CCR5 CD36 CD4 CD40 CD44 CEL CETP CNR2 CSF2 CSF3 CX3CL1 CX3CR1 CXCL1 CXCL10 CXCL11
CXCL12 CXCL5 CXCL8 CXCL9 CXCR2 CXCR3 CXCR4 CXCR6 CYP19A1 DCN DUSP1 EDN1 EDNRA EGF EGFR ELN EPO ESAM ESR2 F11R F2 F3 FGF1 FGF2 FN1
FOS FOSL1 FOXP3 GH1 GPBP1 HAMP HBEGF HGF HSPA1A ICAM1 IFNG IFNGR1 IGF2 IL10 IL13 IL15 IL17A IL18 IL1A IL1B IL2 IL20 IL3 IL32 IL4
IL6 INHBA INS IRAK4 ITGA2B ITGA4 ITGAM ITGB2 JAK1 JUN LCAT LDLR LEP LIPA LIPC LIPE LIPG LPA LPAR3 LPL LPP LTA LTB4R MAPK14 MAPK8
MAPK9 MARCO MERTK MIF MMP12 MMP14 MMP2 MMP3 MMP8 MMP9 MSR1 MSTN MYD88 m_Ath29 NAMPT NFKBIA NOS1 NOS2 NOS3 NOX1 OLR1 PECAM1 PLA2G2A PLA2G7 PLAT
PLAU PLAUR PLG PLTP PON1 PPARG PTGDS PTGIS PTGS1 PTGS2 PTN PTPN11 PTPN22 REN RETN RHOA RORA S100A12 S100A7 S100A8 S100A9 SCD SELE SELP SELPLG
SERP1 SERPINE1 SERPINF1 SOCS3 STAT1 STAT3 TBX21 TGFB1 TGM2 THBS1 THRB TLR2 TLR4 TNF TNFRSF1A TNFRSF1B TNFSF10 TRAF1 TRAF6 UTS2 VCAM1 VCAN VEGFA VLDLR VWF

Gene set: Proteins Involved in Atherosclerosis
